ZNF528 (zinc finger protein 528)
Homo sapiens, ChEA3 tissue library, osteoblast

Content: genes co-expressed with the factor in samples of this tissue

Co-expressed genes (300):
LRRC37A3, ZNF224, ATOSA, NBPF12, PTPRM, SERINC3, PCYOX1, RNPC3, RP11-49C9.2, ACAD11, IQSEC1, AF011889.5, ABCA2, PLEKHH2, PKD2, ZNF846, EZH1, MAST3, ZNF160, GOLGA8N, ZNF514, SH3YL1, TRIM66, ERV3-1, BBS1,
ZNF229, ZNF841, EXOC6B, SUMF1, DNAH1, TP53INP1, CTSO, RABL2A, TTC14, RRAGB, NFAT5, PPIP5K1, ZNF415, GALNT11, DCAF5, CCPG1, CEP126, GS1-124K5.10, ZNF135, ZMAT3, KIAA1671, OGT, KRIT1, ZKSCAN1, CSAD,
CLIP4, RP4-800G7.2, FUCA1, TEP1, UBE2Q2P1, CEPT1, ZNF117, MZF1, STX7, GOLM2, NHLRC3, SLC46A3, GLS, ZNF577, NCSTN, PDCD6IP, LUM, SH3BP5, MEGF6, ITGBL1, RP11-632K20.7, GRAMD2B, FAM13B, GPR137B, ZNF667,
WDR26, POLI, IDS, ZSCAN18, TMPRSS9, SERINC1, MMAA, INTS3, ZFC3H1, HYDIN2, UBN2, ACOX2, ZNF83, ARID4A, TK2, PLGLB1, RP11-927P21.5, HECTD4, FGF14, MR1, PTTG1IP, ITIH4, NBR1, GCC2, TTLL3,
SPATA18, GOLGB1, BBS2, CTD-2245F17.3, ZNF404, ITFG1, SPPL2A, NPIPB4, MKNK1, ERMAP, RNF103, MPDZ, CTBS, HFE, STAG3L2, FYCO1, ZNF605, KLHL36, CCDC191, SLC25A27, MAN2B2, DMGDH, ZFP28, CERT1, SPIN3,
PIGG, PSEN1, ZNF234, KIAA0319L, DCAF8, ADAM17, ARNT, EVC, TCTN1, SEL1L, ZNF251, WSB1, RP13-104F24.1, STAG3, FRY, CDC14B, VPS13A, ZNF559-ZNF177, ZFP90, NAALADL2, TSPAN3, CICP14, MBTPS1, CLCC1, SAMD8,
ZNF875, SCAND2P, ZNF248, TBC1D10C, TP53BP1, KLC1, IFT80, ZNF44, SIPA1L1, DCAF6, ZKSCAN8, RNF170, FCHSD2, PREPL, RNF146, BCLAF3, VPS41, EIF4G3, RRM2B, IFT172, TMEM47, SUPT7L, CYP2E1, FAM231D, SAMD9L,
TTC13, FYRD1, ZFYVE28, SEMA3C, NT5C2, PRMT2, ZNF337, ZNF84, PRKAR1A, TSC1, MINDY1, KIAA0753, SEC31B, CPD, RBM33, PFN1P2, RCOR3, TTC21A, BTBD19, LINC00933, PROX2, TBCK, CMAHP, ZNF578, TOR1AIP1,
KLHL27, ATP6V0A1, KATNIP, EIF2AK3, RBM5, IDUA, DENND6B, GON4L, CARF, IFNAR1, RUFY3, ERCC5, ZNF610, FAM8A1, POLN, ZNF585B, ATP11B, LYRM9, PHKB, MARF1, ITM2B, LINC01347, LMF1, EDA2R, ZNF10,
TMEM106B, FKBP9, TMEM67, USP35, RP11-419C5.2, SPTBN4, SOS1, ANGPTL1, RBM43, AGO4, RMDN2, HERC2P9, OSBPL2, ABCC5, NAPEPLD, TMEM127, PHYKPL, KLHL3, ZNF862, GOLGA8M, DOP1A, N4BP2L2, FHIP1B, BRAF, SLC23A3,
ATP6AP2, ZMYM6, NBPF11, RSRP1, POGZ, PRRG1, FBXL17, WDFY3, EFEMP1, RALGAPB, CCNL1, LRP1, C6orf89, PTPN21, PLA2G12A, OGA, KCTD18, TMEM59, DMTF1, WDR11, FBN1, ZNF225, CD27, CROT, CRMP1,
GOLGA6L5P, NPHP3, AL513122.1, CATSPERE, GLG1, USP53, GNS, PCMTD1, TTBK2, USP40, GTF2IP1, ATP9A, FAM20B, DAPK1, TMEM8B, ALOX12, PEAK1, LRRC37A16P, NRBP2, TUBG2, ZNF767P, GLRB, PARD3B, PCNX4, LHFPL6
